GO term: hydrogen peroxide metabolic process
Species: Candida albicans SC5314
Database: Gene Ontology annotations
Description: The chemical reactions and pathways involving hydrogen peroxide (H2O2), a potentially harmful byproduct of aerobic cellular respiration which can cause damage to DNA.
Identifier: GO:0042743
Synonyms: H2O2 metabolic process; hydrogen peroxide metabolism
Parent terms: is a reactive oxygen species metabolic process
Child terms with annotated genes: hydrogen peroxide catabolic process (10); detoxification of hydrogen peroxide (4)
Aspect: biological process
Evidence codes: ISS sequence or structural similarity

Genes annotated directly (1):
- CAT1 (catalase A): acts upstream of or within, ISS PMID:9573075

Further genes annotated to more specific terms (9):
TRP99, AHP2, CCP1, TSA1B, GPX31, CAALFM_C500810CA, TRX1, AHP1, TSA1
